Organism: Homo sapiens
Source: Gene Ontology annotations
Aspect: molecular function
Evidence codes: IBA biological aspect of ancestor; IDA direct assay; IEA electronic annotation; IGI genetic interaction; IMP mutant phenotype

Genes annotated directly (1):
- MTHFR: enables, IGI with UniProtKB:P53128 PMID:10551815; IDA PMID:12673793; IMP (occurs in fibroblast) PMID:12673793; IDA PMID:24769206; 2 more

GO term: methylenetetrahydrofolate reductase [NAD(P)H] activity
Catalysis of the reaction: (6S)-5-methyl-5,6,7,8-tetrahydrofolate + NAD(P)+ = (6R)-5,10-methylene-5,6,7,8-tetrahydrofolate + NAD(P)H + H+.
Identifier: GO:0004489
Synonyms: 5,10-methylenetetrahydrofolate reductase (FADH) activity; 5,10-methylenetetrahydrofolate reductase (FADH2) activity
Parent terms: is a oxidoreductase activity, acting on the CH-NH group of donors, NAD or NADP as acceptor
Child terms with annotated genes: methylenetetrahydrofolate reductase (NADPH) activity (1)
